Organism: Danio rerio
Source: Gene Ontology annotations
Aspect: biological process
Evidence codes: IBA biological aspect of ancestor

Genes annotated directly (1):
- brk1 (BRICK1 subunit of SCAR/WAVE actin nucleating complex): involved in, IBA

Further genes annotated to more specific terms (54):
- abitram (actin binding transcription modulator)
- add1 (adducin 1 (alpha))
- add2 (adducin 2 (beta))
- add3b (adducin 3 (gamma) b)
- baiap2a (BAR/IMD domain containing adaptor protein 2a)
- baiap2l1a (BAR/IMD domain containing adaptor protein 2 like 1a)
- baiap2l1b (BAR/IMD domain containing adaptor protein 2 like 1b)
- baiap2l2b (BAR/IMD domain containing adaptor protein 2 like 2b)
- capzb (capping actin protein of muscle Z-line subunit beta)
- cdc42ep1b (CDC42 effector protein 1b)
- cdc42ep4b (CDC42 effector protein 4b)
- cdc42ep5 (CDC42 effector protein 5)
- cisha (cytokine inducible SH2 containing protein a)
- cracd (capping protein inhibiting regulator of actin dynamics)
- cyfip1 (cytoplasmic FMR1 interacting protein 1)
- cyria (CYFIP related Rac1 interactor A)
- dbnlb (drebrin like b)
- evla (Enah/Vasp-like a)
- fam49al (family with sequence similarity 49 member A, like)
- flii (FLII actin remodeling protein)
- gsna (gelsolin a)
- hip1ra (huntingtin interacting protein 1 related a)
- hip1rb (huntingtin interacting protein 1 related b)
- kank1a (KN motif and ankyrin repeat domains 1a)
- kank1b (KN motif and ankyrin repeat domains 1b)
- kank2 (KN motif and ankyrin repeat domains 2)
- kank4 (KN motif and ankyrin repeat domains 4)
- lmod1a (leiomodin 1a (smooth muscle))
- lmod1b (leiomodin 1b (smooth muscle))
- lmod2a (leiomodin 2 (cardiac) a)
- lmod2b (leiomodin 2 (cardiac) b)
- lmod3 (leiomodin 3 (fetal))
- mtpn (myotrophin)
- nck1b (NCK adaptor protein 1b)
- pfn1 (profilin 1)
- pfn2b (profilin 2b)
- scin (scinderin)
- scinlb (scinderin like b)
- si:ch211-176g13.8 (si:ch211-176g13.8)
- si:ch211-203d1.3 (si:ch211-203d1.3)
- si:dkey-40c11.2 (si:dkey-40c11.2)
- sptb (spectrin, beta, erythrocytic)
- sptbn1 (spectrin, beta, non-erythrocytic 1)
- sptbn2 (spectrin, beta, non-erythrocytic 2)
- ssh1a (slingshot protein phosphatase 1a)
- ssh1b (slingshot protein phosphatase 1b)
- ssh2a (slingshot protein phosphatase 2a)
- ssh2b (slingshot protein phosphatase 2b)
- tmod1 (tropomodulin 1)
- tmod2 (tropomodulin 2)
- twf2b (twinfilin actin-binding protein 2b)
- vaspb (vasodilator stimulated phosphoprotein b)
- vill (villin-like)
- wasa (WASP actin nucleation promoting factor a)

GO term: regulation of actin polymerization or depolymerization
Any process that modulates the frequency, rate or extent of the assembly or disassembly of actin filaments by the addition or removal of actin monomers from a filament.
Identifier: GO:0008064
Parent terms: is a regulation of actin filament length; is a regulation of actin filament organization
Regulates: regulates actin polymerization or depolymerization
Child terms with annotated genes: regulation of actin filament polymerization (54); regulation of actin filament depolymerization (23)
